# PMC9301135-DataSheet1.xlsx-down Matrisome Genes TF pert-Unnamed 8

Organism: Homo sapiens
Source: Enrichr library Rummagene signatures
Set type: gene sets mined from supplementary tables of open-access papers
Resource: https://rummagene.com/

Labelled down (25):
TMPRSS15 CD109 LOXL3 REG1B VWCE CSF2 FBLN1 FGB FREM1 MBL2 EGFL6 SPAM1 IL1B IL17B NID2 REG1A HPX FGG TECTB ANGPTL7 CCL24 PAPLN BRINP2 FRAS1 IL2

Study: PMC9301135
